Organism: Saccharomyces cerevisiae S288C
Source: Gene Ontology annotations
Aspect: biological process
Evidence codes: IDA direct assay; IMP mutant phenotype

Genes annotated directly (2):
- YPL062W (uncharacterized protein): involved in, IMP PMID:30683746
- BTS1 (farnesyltranstransferase): involved in, IDA PMID:7665600; IMP PMID:7665600

Further genes annotated to more specific terms (8):
- DPM1 (dolichyl-phosphate beta-D-mannosyltransferase)
- DPM2 (dolichol phosphate-mannose biosynthesis regulatory proteins DPM2)
- ERG1 (squalene monooxygenase)
- ERG20 (bifunctional (2E,6E)-farnesyl diphosphate synthase/dimethylallyltranstransferase)
- ERG7 (lanosterol synthase ERG7)
- ERG9 (bifunctional farnesyl-diphosphate farnesyltransferase/squalene synthase)
- IDI1 (isopentenyl-diphosphate delta-isomerase IDI1)
- SEC53 (phosphomannomutase SEC53)

GO term: terpenoid biosynthetic process
The chemical reactions and pathways resulting in the formation of terpenoids, any member of a class of compounds characterized by an isoprenoid chemical structure.
Identifier: GO:0016114
Synonyms: terpenoid anabolism; terpenoid biosynthesis; terpenoid formation; terpenoid synthesis
Parent terms: is a terpenoid metabolic process; is a isoprenoid biosynthetic process
Child terms with annotated genes: triterpenoid biosynthetic process (3); geranyl diphosphate biosynthetic process (2); geranylgeranyl diphosphate biosynthetic process (1); trans, trans-farnesyl diphosphate biosynthetic process (3); dolichol phosphate mannose biosynthetic process (3)
